Organism: Caenorhabditis elegans
Source: Alliance of Genome Resources curated wild-type expression

Genes expressed here (4):
- elt-3 (Transcription factor elt-3): (Nematoda Life Stage, immunohistochemistry) PMID:10191044
- lat-1 (Latrophilin-like protein 1): (Nematoda Life Stage, in situ reporter) PMID:22938866
- pal-1 (Homeobox protein pal-1): (Nematoda Life Stage, immunohistochemistry) PMID:11133155
- ten-1 (EGF-like domain-containing protein;Teneurin-1;Tox-GHH domain-containing protein): (Nematoda Life Stage, in situ reporter) PMID:22938866

Structure: Caaapp
Embryonic cell of lineage Caaapp fuses into embryonic large hypodermal syncytium hyp7.
Identifier: WBbt:0006521
Parent terms: is a embryonic cell; is a hyp7 precursor cell
